Gene set: glucocorticoid-activated rna polymerase ii transcription factor binding transcription factor activity
Species: Homo sapiens
Database: Harmonizome dataset GO Molecular Function Annotations
Description: Combining with a glucocorticoid and transmitting the signal to the transcriptional machinery by interacting selectively and non-covalently with an RNA polymerase II transcription factor, which may be a single protein or a complex, in order to modulate transcription. For example, glucocorticoid-bound receptors can bind to transcription factor complexes to regulate transcription of genes whose promoters do not contain glucocorticoid response elements. (Gene Ontology, GO_0038051)
Link: http://amigo.geneontology.org/amigo/term/GO:0038051
Set type: molecular function
Association: gene-molecular function associations from curated gene annotations
Measurement: association by literature curation

Genes (1):
- NR3C1 (nuclear receptor subfamily 3 group C member 1)
